# abnormality of the columella

Organism: Homo sapiens
Source: Harmonizome dataset HPO Gene-Disease Associations
Set type: phenotype
Association: gene-phenotype associations by mapping disease genes to disease phenotypes
Measurement: association by data aggregation

An abnormality of the columella. (Human Phenotype Ontology, HP_0009929)

Genes (12):
- KCTD1 (potassium channel tetramerization domain containing 1)
- SRCAP (Snf2 related CREBBP activator protein)
- ZEB2 (zinc finger E-box binding homeobox 2)
- NOG (noggin)
- NAA10 (N-alpha-acetyltransferase 10, NatA catalytic subunit)
- ALX3 (ALX homeobox 3)
- GJA1 (gap junction protein alpha 1)
- THOC6 (THO complex subunit 6)
- KDM6A (lysine demethylase 6A)
- MGAT2 (alpha-1,6-mannosyl-glycoprotein 2-beta-N-acetylglucosaminyltransferase)
- CREBBP (CREB binding lysine acetyltransferase)
- HDAC4 (histone deacetylase 4)

Link: http://compbio.charite.de/hpoweb/showterm?id=HP:0009929
